long-term memory (GO:0007616)
Mus musculus, miEAA, GO Annotations indirect mature

microRNAs (145):
- mmu-let-7b-5p
- mmu-miR-105
- mmu-miR-10a-5p
- mmu-miR-10b-5p
- mmu-miR-1187
- mmu-miR-1191a
- mmu-miR-1192
- mmu-miR-1195
- mmu-miR-1199-5p
- mmu-miR-124-3p
- mmu-miR-124-5p
- mmu-miR-1258-5p
- mmu-miR-125a-3p
- mmu-miR-125b-1-3p
- mmu-miR-129-5p
- mmu-miR-1306-5p
- mmu-miR-132-3p
- mmu-miR-133a-3p
- mmu-miR-136-5p
- mmu-miR-145a-5p
- mmu-miR-149-5p
- mmu-miR-150-5p
- mmu-miR-15a-5p
- mmu-miR-17-5p
- mmu-miR-181a-5p
- mmu-miR-185-5p
- mmu-miR-187-3p
- mmu-miR-188-5p
- mmu-miR-1903
- mmu-miR-190a-5p
- mmu-miR-1912-3p
- mmu-miR-1941-5p
- mmu-miR-195a-5p
- mmu-miR-1964-5p
- mmu-miR-1971
- mmu-miR-1981-5p
- mmu-miR-19a-3p
- mmu-miR-19b-3p
- mmu-miR-1a-3p
- mmu-miR-200c-3p
- mmu-miR-204-5p
- mmu-miR-211-5p
- mmu-miR-22-3p
- mmu-miR-223-3p
- mmu-miR-224-5p
- mmu-miR-24-3p
- mmu-miR-26a-5p
- mmu-miR-290a-5p
- mmu-miR-291a-3p
- mmu-miR-292a-5p
- mmu-miR-294-3p
- mmu-miR-295-3p
- mmu-miR-297a-5p
- mmu-miR-297b-5p
- mmu-miR-297c-5p
- mmu-miR-298-5p
- mmu-miR-29a-3p
- mmu-miR-301b-3p
- mmu-miR-302a-3p
- mmu-miR-302b-3p
- mmu-miR-302d-3p
- mmu-miR-3062-5p
- mmu-miR-3064-5p
- mmu-miR-3069-3p
- mmu-miR-3082-5p
- mmu-miR-3085-3p
- mmu-miR-3087-3p
- mmu-miR-3089-5p
- mmu-miR-3090-3p
- mmu-miR-3093-3p
- mmu-miR-3095-3p
- mmu-miR-3098-3p
- mmu-miR-30a-5p
- mmu-miR-30b-5p
- mmu-miR-30c-5p
- mmu-miR-30d-5p
- mmu-miR-30e-5p
- mmu-miR-3110-5p
- mmu-miR-324-3p
- mmu-miR-325-3p
- mmu-miR-327
- mmu-miR-329-3p
- mmu-miR-339-5p
- mmu-miR-340-5p
- mmu-miR-342-3p
- mmu-miR-343
- mmu-miR-345-3p
- mmu-miR-346-5p
- mmu-miR-3470b
- mmu-miR-3473a
- mmu-miR-3473c
- mmu-miR-34b-5p
- mmu-miR-362-3p
- mmu-miR-362-5p
- mmu-miR-363-5p
- mmu-miR-370-3p
- mmu-miR-377-3p
- mmu-miR-384-5p
- mmu-miR-3964
- mmu-miR-3971
- mmu-miR-425-5p
- mmu-miR-466a-5p
- mmu-miR-466d-5p
- mmu-miR-466e-5p
- mmu-miR-466f-3p
- mmu-miR-466i-5p
- mmu-miR-466k
- mmu-miR-466l-5p
- mmu-miR-466p-5p
- mmu-miR-466q
- mmu-miR-467f
- mmu-miR-495-3p
- mmu-miR-497a-5p
- mmu-miR-503-5p
- mmu-miR-5110
- mmu-miR-5113
- mmu-miR-5114
- mmu-miR-5125
- mmu-miR-5127
- mmu-miR-539-5p
- mmu-miR-540-3p
- mmu-miR-5626-3p
- mmu-miR-665-3p
- mmu-miR-666-3p
- mmu-miR-669c-3p
- mmu-miR-669f-3p
- mmu-miR-672-3p
- mmu-miR-683
- mmu-miR-686
- mmu-miR-694
- mmu-miR-6998-3p
- mmu-miR-7018-5p
- mmu-miR-7025-5p
- mmu-miR-706
- mmu-miR-709
- mmu-miR-7220-5p
- mmu-miR-7578
- mmu-miR-758-3p
- mmu-miR-759
- mmu-miR-7b-5p
- mmu-miR-804
- mmu-miR-876-5p
- mmu-miR-882
- mmu-miR-9-5p
- mmu-miR-99b-5p
